# LINC02649

Organism: Homo sapiens
Source: Enrichr library lncHUB lncRNA Co-Expression
Set type: genes whose expression correlates most with the named gene across public RNA-seq samples
Resource: https://amp.pharm.mssm.edu/lnchub/

Genes (100):
- USP34 (ubiquitin specific peptidase 34)
- ZBTB37 (zinc finger and BTB domain containing 37)
- SREK1 (splicing regulatory glutamic acid and lysine rich protein 1)
- HMBOX1 (homeobox containing 1)
- TAS2R31 (taste 2 receptor member 31)
- HELZ (helicase with zinc finger)
- KMT2A (lysine methyltransferase 2A)
- NBPF19 (NBPF member 19)
- BRWD1 (bromodomain and WD repeat domain containing 1)
- ZNF782 (zinc finger protein 782)
- C11orf65 (chromosome 11 open reading frame 65)
- BLTP1 (bridge-like lipid transfer protein family member 1)
- TNRC6B (trinucleotide repeat containing adaptor 6B)
- SPDYE16 (speedy/RINGO cell cycle regulator family member E16)
- TET2 (tet methylcytosine dioxygenase 2)
- ZBED6 (zinc finger BED-type containing 6)
- RC3H1 (ring finger and CCCH-type domains 1)
- ANKRD61 (ankyrin repeat domain 61)
- ZBTB20 (zinc finger and BTB domain containing 20)
- TAS2R3 (taste 2 receptor member 3)
- RBM33 (RNA binding motif protein 33)
- JMJD1C (jumonji domain containing 1C)
- TYW5 (tRNA-yW synthesizing protein 5)
- SHPRH (SNF2 histone linker PHD RING helicase)
- MACF1 (microtubule actin crosslinking factor 1)
- SPATA31G1 (SPATA31 subfamily G member 1)
- UBN2 (ubinuclein 2)
- EBLN2 (endogenous Bornavirus like nucleoprotein 2)
- MON2 (MON2 regulator of endosome-to-Golgi trafficking)
- ALMS1 (ALMS1 centrosome and basal body associated protein)
- POU5F2 (POU domain class 5, transcription factor 2)
- ATXN1 (ataxin 1)
- TAS2R30 (taste 2 receptor member 30)
- SPDYE2B (speedy/RINGO cell cycle regulator family member E2B)
- SPDYE1 (speedy/RINGO cell cycle regulator family member E1)
- ZNF81 (zinc finger protein 81)
- TAS2R46 (taste 2 receptor member 46)
- INO80D (INO80 complex subunit D)
- SMG1 (SMG1 nonsense mediated mRNA decay associated PI3K related kinase)
- DGKH (diacylglycerol kinase eta)
- N4BP2L2 (NEDD4 binding protein 2 like 2)
- BAZ2B (bromodomain adjacent to zinc finger domain 2B)
- MBD5 (methyl-CpG binding domain protein 5)
- ANKRD36B (ankyrin repeat domain 36B)
- PBOV1 (prostate and breast cancer overexpressed 1)
- ZNF26 (zinc finger protein 26)
- BTBD18 (BTB domain containing 18)
- PRSS48 (serine protease 48)
- TAS2R4 (taste 2 receptor member 4)
- CDR1 (cerebellar degeneration related 1)
- OR1L6 (olfactory receptor family 1 subfamily L member 6)
- ARL17A (ARF like GTPase 17A)
- AGO3 (argonaute RISC catalytic component 3)
- ANKRD36C (ankyrin repeat domain 36C)
- GCNT7 (glucosaminyl (N-acetyl) transferase family member 7)
- SPDYE5 (speedy/RINGO cell cycle regulator family member E5)
- TAS2R20 (taste 2 receptor member 20)
- BIRC6 (baculoviral IAP repeat containing 6)
- SPDYE6 (speedy/RINGO cell cycle regulator family member E6)
- ZNF292 (zinc finger protein 292)
- CPLANE1 (ciliogenesis and planar polarity effector complex subunit 1)
- ANKAR (ankyrin and armadillo repeat containing)
- NEBL (nebulette)
- ZNF460 (zinc finger protein 460)
- SPDYE21 (speedy/RINGO cell cycle regulator family member E21)
- CD160 (CD160 molecule)
- CHD2 (chromodomain helicase DNA binding protein 2)
- VPS13B (vacuolar protein sorting 13 homolog B)
- KCNRG (potassium channel regulator)
- NOTCH2NLA (notch 2 N-terminal like A)
- KMT2C (lysine methyltransferase 2C)
- CHD9 (chromodomain helicase DNA binding protein 9)
- GPATCH2L (G-patch domain containing 2 like)
- GPR18 (G protein-coupled receptor 18)
- NFAT5 (nuclear factor of activated T cells 5)
- ZNF546 (zinc finger protein 546)
- ASH1L (ASH1 like histone lysine methyltransferase)
- TSSK4 (testis specific serine kinase 4)
- WDPCP (WD repeat containing planar cell polarity effector)
- MYSM1 (Myb like, SWIRM and MPN domains 1)
- TAS2R19 (taste 2 receptor member 19)
- SPDYE2 (speedy/RINGO cell cycle regulator family member E2)
- GPR52 (G protein-coupled receptor 52)
- RGL4 (ral guanine nucleotide dissociation stimulator like 4)
- ZNF808 (zinc finger protein 808)
- VPS13C (vacuolar protein sorting 13 homolog C)
- LRRC37A (leucine rich repeat containing 37A)
- ATM (ATM serine/threonine kinase)
- NKTR (natural killer cell triggering receptor)
- ZNF852 (zinc finger protein 852)
- WDR27 (WD repeat domain 27)
- BDP1 (BDP1 general transcription factor IIIB subunit)
- ADAM20 (ADAM metallopeptidase domain 20)
- TAS2R50 (taste 2 receptor member 50)
- KIAA0825 (KIAA0825)
- ANKRD36 (ankyrin repeat domain 36)
- PHC3 (polyhomeotic homolog 3)
- TAS2R13 (taste 2 receptor member 13)
- OCLM
- HAPSTR1 (HUWE1 associated protein modifying stress responses)
